microRNA set: GO0005666 dna directed rna polymerase iii complex
Species: Homo sapiens
Database: miEAA, miRWalk GO mature

microRNAs (18):
hsa-let-7b-5p hsa-let-7e-5p hsa-miR-10a-5p hsa-miR-124-3p hsa-miR-1301-3p hsa-miR-149-5p hsa-miR-16-5p hsa-miR-26b-5p hsa-miR-30d-5p hsa-miR-320a-3p hsa-miR-324-5p hsa-miR-331-3p hsa-miR-423-3p hsa-miR-423-5p hsa-miR-484 hsa-miR-615-3p hsa-miR-769-3p hsa-miR-92a-3p
